Structure: caudal oblique
Species: Danio rerio
Database: Alliance of Genome Resources curated wild-type expression
Identifier: ZFA:0000177
Synonyms: caudal obliques
Parent terms: is a branchial muscle
Aspect: zebrafish anatomy

Genes expressed here (1):
- smyhc2 (slow myosin heavy chain 2): (Larval:Day 4, RNA in situ) PMID:18480160; (Larval:Protruding-mouth, RNA in situ) PMID:18480160; 1 more
